Relations of Homo sapiens BCAS3 in MSigDB transcription factor motif sets, through Pathway Commons

BCAS3 has its expression controlled by FOXF2; GABPA; GABPB2; HNF1A; JUN; MAX; MYC; MYOD1; MYOG; REPIN1; SRF.